Organism: Homo sapiens
Source: Harmonizome dataset CCLE Cell Line Gene CNV Profiles
Set type: cell line
Association: gene-cell line associations by copy number variation of gene across cell lines
Measurement: copy number variation by microarray

High copy number (690):
RGPD4, LINC00865, SEMA3A, TYW1, CEP55, RPP30, ANKRD1, HTR7, NUDT9P1, MARK2P9, LINC00502, MARCHF5, ZNF488, FLJ37201, KIF20B, MIR107, PANK1, HHEX, INA, RPEL1, NT5C2, PCGF6, PPP1R3C, TNKS2, FGFBP3,
BTAF1, CYP26A1, CYP26C1, DNTT, OPALIN, MYOF, TM9SF3, NDUFB8, SEC31B, TLL2, CPEB3, CYP2C8, CYP2C9, PCGF5, ENTPD1, PIK3AP1, CYP2C18, EXOC6, SNORA12, CWF19L1, GDF2, GDF10, RBP3, WNT8B, BLOC1S2,
OLMALINC, SCD, SLC16A12, IFIT5, CC2D2B, IFIT1, IFIT1B, CNNM1, LOXL4, MIR1287, NKX2-3, LIPJ, LIPM, LIPF, LIPN, RNLS, LIPK, KIF11, LGI1, RBP4, PDE6C, FFAR4, ACSM6, IDE, HIF1AN,
PDLIM1, BLNK, MIR3157, SLIT1-AS1, LCOR, KCNIP2, KCNIP2-AS1, HECTD2, FGF8, OGA, NPM3, PKD2L1, HECTD2-AS1, CYP2C19, BTRC, GOT1, CHUK, CPN1, ERLIN1, PIPSL, MIR3158-2, MIR3158-1, DPCD, POLL, FBXW4,
MIR4685, HPS1, PYROXD2, IFIT3, IFIT2, ALDH18A1, TCTN3, CUTC, ENTPD7, COX15, SLC25A28, LIPA, R3HCC1L, ANKRD22, MIR4679-2, MIR4679-1, AS3MT, CNNM2, CYP17A1, BORCS7-ASMT, BORCS7, SORBS1, FAS-AS1, FAS, ACTA2,
HELLS, FRA10AC1, MIR4678, CFL1P1, KLLN, MINPP1, NOLC1, PPRC1, ZNF518A, HPS6, NOC3L, FRAT1, LIMK1, METTL27, PLCE1-AS1, CLDN4, BICDL3P, CLDN3, ABHD11, ARHGAP19, MIR4284, ELN, TMEM270, EIF4H, LAT2,
MIR590, RFC2, PITRM1-AS1, MARVELD1, PITRM1, C10orf62, ANKRD2, ELOVL3, PITX3, CALHM2, PLCE1, STAMBPL1, CH25H, GOLGA7B, CRTAC1, STX1A, DNAJC30, MIR4682, ATAD1, BUD23, SLC35G1, TBC1D12, CLIP2, TAF5, FRAT2,
XPNPEP1, MMS19, ADD3-AS1, MIR1307, ATP5MK, ADD3, LDB1, SH3PXD2A-AS1, GPR15LG, RGR, GHITM, LRIT2, LRIT1, MIR346, ARMH3, PRLHR, CACNA2D1, UBTD1, FAM204A, SFRP5, ZFYVE27, PRDX3, SFXN4, RAB11FIP2, DNMBP-AS1,
DNMBP, CASC2, PI4K2A, MORN4, HOGA1, PFKP, CALHM3, PAPSS2, GTF2IRD1, FAM245A, LBX1-AS1, LBX1, ADRA2A, RPL13AP6, ACTR1A, PSD, NFKB2, FBXL15, CUEDC2, C10orf95, MIR146B, C10orf95-AS1, BBIP1, MIR4680, SHOC2,
PDCD4-AS1, PDCD4, AGAP4, CALHM1, IQGAP2, RRP12, SMNDC1, GBF1, SMC3, LINC00858, RBM20, DUSP5, OPN4, MXI1, CDHR1, GLUD1, SNCG, ADIRF, MMRN2, MIR4681, NANOS1, SORCS3, GRID1-AS1, SNORA19, EIF3A,
CCNJ, CACUL1, GPAM, AVPI1, SLK, DENND10, ABCC2, PRKG1, SLC68A1, NEURL1, PDCD11, COL17A1, MIR936, SFR1, MIR548Q, TIAL1, BAG3, TRIM8, MCMBP, RGS10, SEC23IP, PGAM1, EXOSC1, ZDHHC16, PDZD7,
SEMA4G, MIR608, TWNK, KAZALD1, MRPL43, LZTS2, SFXN3, GSTO1, MIR4482, TLX1NB, TLX1, SH3PXD2A, GSTO2, ZFAND4, ENTPD1-AS1, ITPRIP, SORCS1, WAPL, LINC00701, OR13A1, BMPR1A, AGAP11, FAM25A, LDB3, SRI,
STEAP4, ALOX5, MIR609, ARL3, ZDHHC6, SLF2, C10orf88, CUZD1, FAM24B, LOC399815, FAM24B-CUZD1, NHLRC2, PLEKHS1, MIR4483, DCLRE1A, STN1, MARCHF8, CASP7, HABP2, INSYN2A, NRAP, WBP1L, C10orf120, INPP5F, FANK1,
MIR3156-1, SUFU, HPSE2, DMBT1L1, ARHGAP19-SLIT1, SLIT1, ENO4, PAX2, ZRANB1, MIR4296, FAM53B, C10orf90, CFAP58, CTBP2, CCDC172, GFRA1, TEX36-AS1, TEX36, GRK5, MIR4295, TMEM72, CCSER2, PNLIPRP2, PNLIP, PNLIPRP1,
PNLIPRP3, SFXN2, PLPP4, SPMIP5, NPS, FAM24A, CFAP43, CXCL12, IKZF5, PSTK, ADRB1, TRUB1, FHIP2A, AFAP1L2, MIR4484, DHX32, BCCIP, ANKRD30BP3, ACSL5, OAT, NKX1-2, LHPP, MKI67, SHTN1, VAX1,
KCNK18, EMX2, MIR3663, EMX2OS, SLC18A2, MGMT, WASHC2C, LOC283038, FLJ37035, UROS, MMP21, EEF1AKMT2, ZNF22, DEPP1, RASSF4, ZNF22-AS1, WDR11-DT, TCF7L2, FOXI2, KRT34, MIR378C, NSMCE4A, LOC100130539, BUB3, HMX2,
HMX3, ACADSB, HNRNPA3P1, TDRD1, MIR2110, ZNF485, ZNF32-AS3, ZNF32-AS1, ZNF32-AS2, ZNF32, ADAM12, VWA2, GRID1, HSPA12A, PLEKHA1, MIR3941, ARMS2, CCDC186, PDZD8, GLRX3, TJP2, MIR4297, EBF3, CTAGE7P, C10orf143,
EDRF1, TACC2, LINC00619, LINC00840, CLRN3, BNIP3, PPP2R2D, ADAM22, RSU1P2, ABLIM1, VTI1A, BTBD16, PTPRE, HTRA1, CHST15, ATE1, GPR26, CPXM2, LINC00841, LINC01164, ARHGAP22, RPL13AP5, MAPK8, WDR11, ZNF487,
ZNF239, TMEM273, FAM170B-AS1, FAM170B, CSGALNACT2, MIR4294, SLC29A3, VSTM4, FXYD4, HNRNPF, RASGEF1A, DPYSL4, TIMM23, NKX6-2, ABRAXAS2, LRRC18, MIR5100, SNORD98, BMS1, TET1, FGFR2, STK32C, DOCK1, LINC00839, ZNF37BP,
LINC02870, PWWP2B, JAKMIP3, FRG2B, WDFY4, DNA2, SLC25A16, LRRC27, TUBGCP2, ZNF511, UTF1, KNDC1, MIR202, VENTX, ADAM8, ADGRA1, ZNF33B, KIFBP, DDX21, DDX50, NUTM2A, INPP5A, TECTB, SEMA3D, C10orf53,
OGDHL, CFAP46, C10orf71, DRGX, PDK4, PON1, PEG10, MSMB, SGCE, ATRNL1, NCOA4, PON2, CSTF2T, PON3, ASB4, TMEM72-AS1, CCAR1, SIRT1, HERC4, PBLD, HNRNPH3, ATOH7, RUFY2, PSAP, VSIR,
CALY, FUOM, PRAP1, PCBD1, SGPL1, UNC5B-AS1, UNC5B, TCERG1L, PGBD3, TSPAN14, LINC01168, SLC18A3, PRF1, CHAT, SPOCK2, C10orf105, STOX1, SRGN, ECHS1, MIR3944, PAOX, DNAJB12, CDH23, TBATA, ERCC6,
SH2D4B, TUBB8, NRG3, DYNC1I1, COL13A1, MICU1, ANAPC16, LRMDA, MAT1A, DYDC2, DYDC1, PPP1R9A, CHST3, DOCK10, RET, MYPN, VPS26A, NUTM2D, MIR4676, DDIT4, ASCC1, GUCY2GP, MACROH2A2, TYSND1, AIFM2,
SAR1A, PRXL2A, SUPV3L1, HK1, HKDC1, MBL2, PALD1, PLA2G12B, OIT3, TACR2, DNAJC12, SPRN, NODAL, NEUROG3, FAM241B, LRRC20, EIF4EBP2, PLAU, C10orf55, VCL, ZCCHC24, PPIF, OCLN, P4HA1, CFAP70,
ANXA7, DNAJC9-AS1, MRPS16, DNAJC9, NUDT13, ECD, MSS51, FAM149B1, ZMIZ1-AS1, MCU, LRRTM3, WASHC2A, AP3M1, PPA1, NPFFR1, LINC00857, FRMPD2, TMEM254, TMEM254-AS1, PPP3CB, USP54, GLUD1P3, BMS1P4, TMEM121B, AGAP6,
GUSBP15, ZNF503-AS2, ZNF503, ZNF503-AS1, ANXA2P3, SYNPO2L, AGAP5, MYOZ1, AGAP7P, COMTD1, VDAC2, TSPAN15, ANKRD36, ANXA11, CECR2, BID, BCL2L13, PRKG1-AS1, DKK1, LOC642361, LINC00856, ATP6V1E1, IL17RA, CHCHD1, POFUT4,
SEC24C, ZMIZ1, HDHD5, HDHD5-AS1, ASAH2, ADA2, CECR3, MBL1P, SFTPD, NPY4R, DLG5-AS1, LOC100288974, GRM3, ELAPOR2, DUSP29, DUSP13B, KAT6B, LOC441666, HNRNPA1P33, GAB4, MIR3198-1, NDST2, ZSWIM8, ZSWIM8-AS1, POLR3A,
RPS24, CAMK2G, HSFY1P1, DLG5, PLAC9, CTSLP2, TMEM243, DMTF1, TMLHE, SAMD8, TP53TG1, NRBF2, CECR7, MTRNR2L5, KCNMA1

Low copy number (112):
ST3GAL5 CDK13 PPP3R1 DCHS2 PTPRF ONECUT3 RASSF6 STK3 SGK2 MIR3926-1 LONRF1 MIR3926-2 LARS2 NEXMIF C8orf48 USP17L8 USP17L3 EFR3A MIR548I3 TDH SLC35G5 LINC00208 ERI1 PPP1R3B MIR4660
CLDN23 MIR597 MIR124-1HG MIR124-1 MIR598 MIR1322 NEIL2 DEFB135 MIR4659A GS1-24F4.2 MIR4659B LOC100287015 FAM167A-AS1 SOX7 DEFB1 DEFB136 GATA4 AGPAT5 DEFA4 FAM86B3P MTMR9 C8orf74 CTSB DEFA6 TNKS
TRMT9B PRAG1 LOC157273 MFHAS1 CCDC66 XKR5 FAM66E BBS9 PRSS55 PINX1 DEFA5 FDFT1 CYP4F2 KBTBD11 LOC286083 BLK DEFA3 TDRP CLN8 MIR596 PAG1 TRG-AS1 SRP19 FBXO25 ANGPT2
ZNF596 XKR6 DLGAP2 GAREM1 ARHGEF10 FAM90A10 FAM90A7 USP32P1 GSTA1 RP1L1 SPAG11A DEFA10P MTMR7 RPL23AP53 SHISA9 SCIN ZNF737 DEFB4B DEFB4A DLC1 MCPH1 LINC00971 GSTA2 ZNF705B MYO16
MICU3 DEFA1 DEFA1B DEFT1P2 DEFT1P PRAMEF1 ERICH1 HNRNPCL1 LOC649330 MEOX2 PRAMEF2 FAM167A

Set: MCAS
cell line derived from ovary (Cancer Cell Line Encyclopedia)
